Disease: Congenital Disorders of Glycosylation
Species: Homo sapiens
Database: DisGeNET, curated associations
UMLS: C0282577
Class: Disease or Syndrome

Associated genes (10):
- PMM2 (phosphomannomutase 2): score 0.50; GENOMICS_ENGLAND; 0 papers
- SRD5A3 (steroid 5 alpha-reductase 3): score 0.47; GENOMICS_ENGLAND; 0 papers
- MPI (mannose phosphate isomerase): score 0.40; GENOMICS_ENGLAND; 1 papers
- SLC35A2 (solute carrier family 35 member A2): score 0.39; GENOMICS_ENGLAND; 0 papers
- MOGS (mannosyl-oligosaccharide glucosidase): score 0.36; GENOMICS_ENGLAND; 0 papers
- DPM1 (dolichyl-phosphate mannosyltransferase subunit 1, catalytic): score 0.33; GENOMICS_ENGLAND; 0 papers
- DOLK (dolichol kinase): score 0.33; GENOMICS_ENGLAND; 2 papers
- MPDU1 (mannose-P-dolichol utilization defect 1): score 0.32; GENOMICS_ENGLAND; 0 papers
- SLC35A1 (solute carrier family 35 member A1): score 0.32; GENOMICS_ENGLAND; 0 papers
- FCSK (fucose kinase): score 0.30; GENOMICS_ENGLAND; 1 papers
